reactive oxygen species metabolic process
Canis lupus familiaris, Gene Ontology annotations

The chemical reactions and pathways involving a reactive oxygen species, any molecules or ions formed by the incomplete one-electron reduction of oxygen. They contribute to the microbicidal activity of phagocytes, regulation of signal transduction and gene expression, and the oxidative damage to biopolymers.

Identifier: GO:0072593
Synonyms: reactive oxygen species metabolism; ROS metabolic process
Parent terms: is a metabolic process
Child terms with annotated genes: superoxide metabolic process (38); hydrogen peroxide metabolic process (28); reactive oxygen species biosynthetic process (2)
Aspect: biological process
Evidence codes: IEA electronic annotation; ISS sequence or structural similarity

Genes annotated directly (3):
- PDGFB (platelet derived growth factor subunit B): involved in, ISS
- SOD1 (superoxide dismutase 1): involved in, ISS
- UCP2 (uncoupling protein 2): involved in, IEA; ISS

Genes annotated directly: involved in, IEA (8):
SESN2, PMAIP1, NNT, BNIP3, SH3PXD2A, NCF1, DRD5, PLA2R1

Further genes annotated to more specific terms (56):
- CYBB (cytochrome b-245 beta chain)
- SOD2 (superoxide dismutase 2)
- SOD3 (superoxide dismutase 3)
- HBQ1 (hemoglobin subunit theta 1)
- CYB5R4 (cytochrome b5 reductase 4)
- NCF2 (neutrophil cytosolic factor 2)
- CYGB (cytoglobin)
- PRDX5 (peroxiredoxin 5)
- MB (myoglobin)
- HBA
- NRROS (negative regulator of reactive oxygen species)
- CAT (catalase)
- A0A8I3NXE5
- DUOX1 (dual oxidase 1)
- TAFA4 (TAFA chemokine like family member 4)
- A0A8I3N0Y4
- PRDX4 (peroxiredoxin 4)
- A0A8I3NP28
- CCS (copper chaperone for superoxide dismutase)
- MT-III (transcription initiation factor TFIID subunit 4)
- HBM (hemoglobin subunit mu)
- HBB
- SH3PXD2B (SH3 and PX domains 2B)
- PRDX2 (peroxiredoxin 2)
- NOXA1 (NADPH oxidase activator 1)
- LOC485255 (hemoglobin subunit epsilon-2)
- LPO (lactoperoxidase)
- A0A8I3PR58
- RAC2 (Rac family small GTPase 2)
- EPX (eosinophil peroxidase)
- LOC609402 (hemoglobin subunit beta-like)
- PRDX3 (peroxiredoxin 3)
- NOXO1 (NADPH oxidase organizer 1)
- CYBA (cytochrome b-245 alpha chain)
- NOX1 (NADPH oxidase 1)
- NOX3 (NADPH oxidase 3)
- PXDNL (peroxidasin like)
- APOA4 (apolipoprotein A4)
- PRDX1 (peroxiredoxin 1)
- NOS2 (nitric oxide synthase 2)
- PXDN (peroxidasin)
- GPX1 (glutathione peroxidase 1)
- A0A8I3S5X5
- NOX5 (NADPH oxidase 5)
- MPO (myeloperoxidase)
- NOX4 (NADPH oxidase 4)
- INAVA (innate immunity activator)
- A0A8I3PI24
- DUOX2 (dual oxidase 2)
- LOC100855634 (hemoglobin subunit zeta-like)
- NQO1 (NAD(P)H quinone dehydrogenase 1)
- A0A8I3NJR8
- SLC1A1 (solute carrier family 1 member 1)
- PRG3 (proteoglycan 3, pro eosinophil major basic protein 2)
- A0A8I3NHE7
- NCF4 (neutrophil cytosolic factor 4)
